microRNA set: GO0016407 acetyltransferase activity
Species: Mus musculus
Database: miEAA, miRWalk GO mature

microRNAs (7):
- mmu-miR-26a-5p
- mmu-miR-340-5p
- mmu-miR-17-5p
- mmu-miR-223-3p
- mmu-miR-425-5p
- mmu-mir-132
- mmu-miR-132-3p
